# Liver (part 3 of 6)

Organism: Homo sapiens
Source: Enrichr library Jensen TISSUES
Set type: genes or proteins expressed in a tissue or cell type
Resource: http://tissues.jensenlab.org/

Genes, continued:
RASA3, APOL4, GNB1L, SCUBE1, ANGPT1, XAB2, PTGIR, HEATR3, GLUL, ZNHIT2, FCHSD2, APLP2, KLF17, ATPAF2, CRELD2, ACKR3, TSC22D2, UBP1, RPS13, SLC52A1, GPD1L, ZNF30, RILP, GGN, TLCD5,
ST6GALNAC6, ABCB10, OBSCN-AS1, PGP, PSMB1, RPL18A, GCNT2, MRPL45, CENPBD1P, KIRREL2, REM1, CHD5, MDK, POLR2J3, GOSR2, TMEM230, RASL11A, PRM2, UVRAG, RPP25L, KMT2C, ATP8B2, TBC1D10B, CARTPT, DLEC1,
ZNF527, CTSW, TMEM151A, ZSCAN32, PRAMEF12, BCL11A, DUSP14, HSPD1, SLC26A8, ADGRB1, DYRK1A, ZNF284, SLC9C1, QSER1, PARL, CHD1, RBM6, LINC01588, C9orf43, LGALS8, SOX8, SMIM23, CSRNP1, PLCG1, ABHD17A,
SLC7A7, RPGR, GRXCR1, THOC7, CLTRN, MAPT, NT5DC4, CTRC, SGMS2, KLHL18, ACTBL2, MARCHF1, FAAH2, PDIA4, INSM2, C3orf52, OR10AD1, DUT, ZNG1F, VEGFB, METTL16, RPL22L1, GRIK1, STAT3, RAD21,
PNLIP, MON2, DDX47, SMOC1, AKT1S1, PCGF2, LILRA3, SLC25A43, WDR64, TIMP2, DHCR7, SYTL5, NF1, DST, CYP4F11, CCDC112, SPOUT1, MRPL17, MYO1D, USP39, SLC9B2, KIF6, TRMT5, ITGA2, FGGY,
SCGB2B2, PELP1, SNRPE, OCM2, H1-0, ZNF101, MRPS12, SEPTIN9, KYAT3, POLR1H, ENTPD7, NRAS, COL1A1, C2orf69, SIRT1, GMEB1, ATF7, MAGEE2, SCAF4, HYCC1, SMIM24, SLC75A1, NHLRC3, NPHS1, RELA,
PFDN1, RASGEF1A, ITPRID2, LEUTX, CAV2, FLII, TMED2, FMO4, NDUFB1, GLYAT, KCNJ6, FUCA2, DHRS4L2, BBLN, APPL2, ERO1A, SLC66A3, SOFU1, IRX6, GSDMC, NAP1L1, DUOX2, STIM2, YJU2B, DOCK7,
IFI27, SULT2B1, DNAH11, GABARAP, PKIB, CD1E, NCK1, MAD2L1BP, HEPH, PPCS, SYT6, LARP7, THUMPD3, TAF2, WDFY2, OPN3, LRRC4, CDKN2C, PIP4K2C, NR4A1, SPRY1, PPP2R1B, TSPAN17, GDF7, TRIP11,
ARPC5L, TMEM179B, OXCT2, PRCP, A4GALT, MTFMT, MTAP, BMP4, LRFN1, EPSTI1, ART1, MAP2K2, IKBKB, AMY1C, NME1, NR2F2, GSTM2, KRT82, CCDC9B, SEC16A, SLURP1, TUT4, GOLGA8J, GLT8D1, ABCD3,
TMT1B, RHOBTB1, CALY, PPP6C, KARS1, GLB1L, DOCK3, SACK1A, CYP8B1, MAF, LINC02903, UVSSA, RNF24, E4F1, JAK1, ALG6, RPL3, AOPEP, WRAP53, NDE1, ACER1, RAB4B, ANG, BCL2L1, FAM25C,
IFTAP, KLF15, C1orf21, PNISR, CEACAM3, PSMD6, PKD2L1, SLC23A3, CDK11A, PCED1B, ARAP3, CAAP1, IL23A, CDKN2AIP, AMN, ZFHX4, EPRS1, RIPPLY1, CCNH, HOXA1, GOLM1, SLC8A3, ERCC5, OR4P4, SCN2B,
SS18L1, ABCF3, SESN1, TNFSF9, SUSD2, PCSK7, BTBD18, UBE2E1, RPS6KA4, MANF, ZNF221, SLC7A3, NEK9, TUBA3E, IZUMO3, C22orf39, SIRT4, RNF139, TAF1B, XPNPEP2, UBALD2, LINC01555, ARLN, ZDHHC21, H2AJ,
IL15RA, GART, DYNC2H1, ACCSL, GNAQ, DDAH2, KLHL11, GALNT5, HERC1, COX7A2L, KLHDC10, ARHGAP42, MAX, CEP63, TESPA1, DUSP6, ANAPC1, GLIPR1L2, KRT3, H3C15, NFXL1, STX7, TBX19, TYW2, DCLK3,
ANP32D, TNRC6C, ETS1, COX10, HSP90B1, KIF22, BMS1, CHRNB3, FAIM, FOXD4L6, SRP19, PER3, TRAPPC12, CLCN3, ZC2HC1C, MRPS6, RAB3GAP2, FKBP1A, MUC20, ARFGAP2, SPMIP4, AFG1L, TMSB4Y, SLC29A4, UCMA,
KANSL3, AAMDC, F5H697, IFT38, STAG2, TCF12, CASK, AP1AR, UBA3, POLD3, PAX9, HACL2, RBM3, B9A019, SP7, OGDHL, PF4V1, FGFRL1, PTP4A1, MFN1, ERICH1, SPINDOC, SLC27A2, SNAP47, C6ORF50,
LCE3E, MDS2, ZMPSTE24, CDC42EP3, B9D1, ARSA, MIS18BP1, TXNDC17, ATP5PB, DPP4, PTPN7, ZNF687, TMEM156, FBXL20, SCG2, THEMIS2, ATP8A1, EFNB3, GJA4, KRTAP3-3, ZNF415, NT5C1B, RAB23, ERCC6, FUT1,
CLEC4F, ANKRD54, C17orf78, HACD2, GALR3, FCER2, GTPBP6, CLCN4, FAM184B, BEX5, ZNF630, MFSD12, C19orf12, PPP1R15A, VSIG1, ANKLE2, DPM1, RABIF, RFX2, CCDC80, SGPP1, ZNF326, CDKN1C, PGM3, PHACTR3,
SORCS3, RAC1, AKT1, OSGEP, SNX2, LYPD6B, FLOT2, SPDL1, DDX52, ADGRG1, ATG3, FABP5, IL17A, CHD1L, ESR2, ZKSCAN2, SEH1L, KAT2A, GANC, MTCL1, IRAK1, MATK, PPP1R27, ZFYVE21, CTH,
LOX, MTRES1, CFL2, ADAMTSL5, CCNK, HINT2, NPM3, RPL22, APOC1, KLHDC2, PRDM1, CCDC106, HYI, ARNT, LIPT2, SIPA1L3, LHPP, PSMC6, URI1, ZBTB21, PLEKHJ1, CAPN9, PPARGC1A, SH2B1, INVS,
CD248, SLX4IP, AK1, USP31, BPI, SERPINB6, UBE2O, GPR22, ACOT9, SPAG4, STOX2, NAXE, PITPNM3, CPSF3, UBASH3B, VASH1, TAS2R60, TTLL1, AKR7A2, WDR36, ACAA1, CYP2B6, RRAS2, PRRT3, CORO2A,
LIPK, LSM11, SLC30A3, NDUFS6, PIEZO1, SIMC1, DALRD3, MGST1, SLC2A1, ZNF169, DYSF, ROBO1, ACOX1, GRAMD1C, CYB5R1, ANKS1A, ACSM2A, NFKBID, KIAA1755, Q9H3C3, CIT, SCD5, CAT, HSD17B10, CYP4Z1,
MAP2, BHMT2, ALMS1, FAM47B, ACSM3, CFAP276, DBNDD1, MAGI2, RTBDN, PPME1, TOE1, GIGYF2, TJP3, MUC1, STIP1, ZNF346, SLC20A1, ST7, MAPKAP1, HARS1, TTK, MYBPC3, STAR, PARD3, TBATA,
DDX41, MTCP1, RNF121, ZNF613, ZNF765, CCDC13, USP13, SLC25A29, ADH1B, CENPV, CDC14B, TRAK1, TBC1D3H, CAPZB, MICOS10, TIMCC, KRABD1, FHDC1, ANKRD37, PDE3A, NT5M, I3L0A6, KCNE3, SELENOK, SGO1,
CD200, CHID1, MYOF, ANXA4, FAM217B, TMEM263, KLHL5, EYA4, C1QBP, AP3D1, PLA2G7, TMED6, XRRA1, PODN, C1orf54, ABCE1, GSTP1, SVIL, VIM, N4BP2L2, PLAC9, ATP2B2, ADGRG4, TCP11L2, SLC15A1,
ZNF367, PIGX, TSLP, ZNF793, KIF5A, DNASE1, DPH6, C1orf56, ORAI1, GOLGA6L1, F5H898, HEXA, SRF, ZNF496, B4GALT4, DNAJB7, OR51J1, NKX6-3, CSTPP1, LHX8, ZSCAN20, TENM3, OTUB2, HRK, C1QTNF12,
KDM5B, NAA20, MGAT5B, OR5V1, TRIM49C, STX12, PGBD4, ITPK1, PDLIM5, LAT2, TMEM106B, LRRC53, ADPGK, IYD, ZMAT2, PLEC, URB2, WFIKKN1, TCTN3, CD151, LCK, PLBD2, HEPACAM2, CHD8, KCNA5,
GABRD, ZSCAN30, PADI1, CFAP251, DNAJC28, H2AC8, RHPN1, BMF, MAN2A2, OLFM1, ZNF534, ZDHHC17, ST3GAL4, POMGNT2, LCE3D, PLEKHG6, PROKR2, ITGAL, SLC16A11, DOCK9, AIG1, SH2D4B, KLHL35, NRIP1, HMGN1,
TMEM128, LOC728763, PRPF18, FCHO2, GATAD2B, UTP25, GLUD1, ANKRD50, OR4F6, CES5A, SAXO2, ACHE, GTF3C4, SERBP1, UGT2B17, ARL8B, GULP1, CCNC, TM2D1, FOXRED1, PPM1L, WDR76, ALOX12B, UBE2S, TRMT10C,
RTCB, NEMP2, STK38, MPHOSPH8, ACTR6, ELMO1, SLC17A7, NEBL, OLIG3, NR1H3, TBCA, SPATA18, ZNF429, RNASE4, SLCO1A2, KCTD15, VAMP2, PCYT1A, ZSWIM9, POPDC2, TBC1D25, DDX1, TAF15, ATP1A2, LRRTM3,
ZBTB48, FOS, E2F6, DENND4B, BAD, HCN3, XRN2, SMARCD3, B3GNT6, RANBP6, SLC30A2, MTFP1, IDH3G, YEATS4, NCBP1, AS3MT, WSB1, TLCD2, DNAH3, RNF216, GPR17, MEX3D, NDUFAF2, DRC4, ERP44,
PMCH, LRRC32, HMG20B, MATR3, PEX3, SGSH, RAD51D, TMX1, LIMK1, PDILT, TMEM41B, IL10, TJAP1, GPR108, WDR93, ZNF503, SHMT2, MAT2A, NCKAP1L, DGKD, NACA, CLEC4G, RAD51AP1, EPM2AIP1, IL36R,
EXOC3L1, ZNF667, ING1, WASL, PTCHD4, E7ER63, CLEC4C, TGM7, GBGT1, GINS2, ZNF184, MYO5B, OPHN1, ADAT1, MTR, GFI1, FAM170B, ELOA3BP, TRAK2, TNIP1, SENP2, PAIP2, BKGD, TYW1, CLCC1,
PLET1, ENPP1, TYMP, QTMAN, ZDHHC12, CALHM3, C10orf62, TMEM253, OR10A7, HLA-G, INPP5E, COXFA4, RNASE8, PNPLA6, UQCC6, CCDC127, SYCE1, PIGF, FKBP3, TRAPPC10, CTR9, PRDX3, ZNF706, LINC02907, MB,
SEMA6D, TAOK2, PEA15, ADAMTS18, ODAD1, LRCH2, AP5Z1, WDR24, OTUB1, PRAMEF10, TSPAN32, PHLDA2, PRR13, EGLN1, CYB5R4, PTPRK, NBEAL2, CD2AP, LDLRAD4, LYPLA1, WASH6P, S100A5, TTLL6, CCNL1, NXF3,
TPCN2, RPS6KC1, MDN1, HMGN2, ERP27, NAIP, SLC27A1, FRZB, PXDC1, CARM1, TAF10, CHERP, ARHGAP11A, FCGR3A, CEP152, TMX3, SCP2, PRR33, BRWD1, ALOX5AP, DGKZ, EML2, KCNC4, CCM2, DNALI1,
SEC61A1, FNIP1, PLEKHO2, MAGEB16, KLK9, IPPK, TMC6, BHLHA15, NAT10, IL18R1, SRCIN1, MAZ, DUSP15, MAP7, KRT71, PPP1R3B, PHF19, HSD3B1, TTBK2, OR9K2, LRP11, TREML2, PRSS8, DUSP2, NSUN5,
HSBP1, SEPTIN1, SMIM11, CDC25A, PRPS2, FGF2, NPW, MASTL, OIT3, CADPS, DNAJA1, ATP4B, KLRF1, GMEB2, ZNF697, CPQ, NR1I3, CNNM4, ZNF594, ZNF589, SETDB1, NUDT6, FGFR3, PRKCB, ANAPC5,
COCH, BMP1, IRF2BP1, CDHR1, ILF2, FANCC, BIRC8, CELA3A, JUNB, FCGBP, UBE2G1, SEMA3C, SERP1, RALY, VIL1, WDR7, KBTBD11, BFSP2, CCDC126, FRG2B, RETSAT, THRA, PFKFB1, PLA2G3, ASPG,
ZNF419, ZNF530, LDHAL6B, NACC1, LMAN1, XG, CCDC137, PRDX6, NDST1, SLC4A5, IDUA, ACP3, SMARCD2, ERH, YI029, PMPCA, THBS1, ZFR2, LTBP1, XPNPEP1, MITF, F8A2, TCP1, MRM3, TIPE1,
VEGFD, TSSC4, MED7, ADGRB3, SLFN14, GCA, MSLN, PTCRA, CA14, RBP4, DCAF16, ZNF22-AS1, YBX2, CES2, RCC1L, SLC68A1, HM13, ENO3, MEST, CDC42EP1, P3H1, IST1, KRABD4, NOB1, MCRIP1,
TSEN2, IQCK, SCRN3, CTDNEP1, ZNF732, RIF1, IER3IP1, CATSPERZ, PPP2R2D, CAPN8, B4GALT2, NAV2, KLHL31, EBF2, NF2, RAB9B, OR1B1, VCX3A, ZNF33A, PANX2, RNF114, KTN1, ORC3, MAGEF1, LXN,
MRPL11, KRTAP3-2, LHB, SIRPD, PPP1R3F, CMAHP, PDIK1L, TECR, SIK3, VSIG2, COPA, APBA1, MLXIPL, MIR9-1HG, NEDD9, ANKH, EGR3, SSX4, DMTN, CTC1, DCDC1, HABP2, DKK2, ADAMTS3, TAMALIN,
KHDRBS3, LAMA4, KCTD2, ATP5F1C, BHLHE40, PHF20L1, MNMIP1, H7C4H0, CAV1, CLPTM1L, PRM1, FTH1, SNAP91, COPS6, HOXD1, FASTKD4, FCHSD1, MEIOB, FGF1, CENPQ, MRPL21, ORAI3, PRAMEF17, PFKFB4, HTR4,
ATXN7L1, MAN1A1, TMEM14EP, MYO7B, NDRG1, TCF7L2, KDM4E, TINAGL1, RORB, BST2, MTERF4, TMEM51, H2BC6, ATAD3B, UFL1, TNFSF13, MID2, TAGLN3, UBXN1, HTATIP2, CENPA, H2BC7, PCDH11Y, CRTC3, CCDC171,
DFFA, NLRP12, TMEM176A, CTSS, GAREM1, DUS2, CMPK2, OR2D3, TUBB8, NOP56, SHROOM4, MAP4K4, SERPINC1, SH3GL1, C8G, ECHDC2, SEMA5A, PDK1, TFEB, ELAVL1, I3L2F9, AKAP1, CASP3, SKA1, ISG20,
ODF2L, CDNF, GNAT1, MRS2, NFE2L1, SLAMF7, GNPAT, PXK, IFNAR1, INTS14, MBL2, THSD4, OR5AU1, SLC2A12, GZMH, TSPAN9, GRIK1-AS2, HSD3B2, MIB1, PPP2R5C, MPP1, BNIP2, HLA-DQA1, EIF3M, FREM2,
DIRAS1, GINM1, TSPYL5, IGFL2, AP2B1, SLC44A2, BSG, YIF1A, H2BC13, MIIP, TRIM59, CDIN1, CYP21A2, CIMIP4, MAT2B, ZCCHC10, NOTCH3, MIS12, DDX17, ARHGEF1, TRIB2, AP1M2, CCT4, AVPI1, ZNF619,
S100A16, FOXO4, UBE2NL, SYNC, C11orf65, TMEM209, FOXL1, ACOXL, WNT7B, EFNA4, COX20, RAC3, BLTP1, CTSC, MS4A6A, MAPK11, SEC24D, TSR3, PYGM, PPP4R2, GBE1, MKX, NEMP1, ZNF71, MED27,
KRT73, INTS10, H2AC11, TXNRD1, USP50, RTN1, DZIP1, HSD17B4, HOXB1, HDAC9, PCSK5, FKBP8, TGIF2LY, SAT1, PLD3, CST6, RGPD4, RCBTB2, TMEM171, CXCR4, APOB, B4GALT1, MCM5, EVI5, SERPINB2,
BCOR, ENPP5, MPHOSPH10, ADPRM, PEX12, TMT1A, PRPF6, PDS5B, CSF3, DLX6, ELK4, POLR3G, XKR6, UBE2T, SLC6A7, CEP57L1, PHC2, PPP1R3C, ZCCHC2, MDH2, XKR3, RETREG2, MMP24, SLC29A2, Q5XPU7,
WEE2, ATP1B1, ACP2, LAMP1, A6NFM0, Q9UHT3, CUTA, INTS15, TPBG, C9orf78, RMDN3, NRM, BBS9, PLXNC1, EHHADH, IDNK, ZNF660, DECR2, ROPN1, PHC1, CALML4, ANKRD46, MRPL32, SMIM14, H2BC12,
PMM1, MEIS2, PIM1, CCDC90B, APOL6, CEACAM5, SMAP2, POFUT2, KBTBD3, RBM15, FOXO1, COPB2, ZNF286A, SH3TC2, METTL26, CRYBG3, TNFAIP6, DNAH5, PRMT1, OR6B1, PFKP, NKX2-2, SKAP1, IGF2BP2, C8A,
MAN2A1, DMAC2, RPF2, LEPROT, IL17RD, TDRD9, MTREX, COQ4, TEP1, KLF6, ZBTB2, BAZ1B, ADK, RCN2, OSBP2, MERTK, TRAF4, VMA21, CDPF1, PSENEN, ASPDH, LIAS, CLNK, PRPS1, ZNF217,
PGPEP1L, HBP1, PHYH, TBX2, TCHH, TXNL4A, FAT4, SFT2D2, SEC31B, SACK1D, PLCL1, RNASE9, C5AR2, FBXL6, TESC, NEU2, GPR135, FAM193B, FBXO8, BCL10, RP1-241P17, RPIA, WNK3, MAPK8, ABHD3,
CYP2C8, CALB1, B3GALNT2, TMEM97, SH2B3, CD5L, MLYCD, IL13RA1, ZNF26, RBM43, TAF1A, RMP64, GRK3, SZRD1, SLC49A4, CCNE2, ZNF491, ZZEF1, DAO, EDNRA, RASGEF1C, MRPS30, SNRK, KCNK5, SMIM8,
NUDT3, TWF1, C4BPA, ACOT1, ST3GAL6, PIBF1, NAPB, YQ037, RIDA, NDUFS5, A2M, CEBPZOS, POTEG, ZBTB18, DDI1, KLHL1, CETN2, ACBD4, SLC5A2, SLC26A4, OR10D3, TMPRSS7, ELP3, ZNF644, MROH8,
DRC1, KIF11, TTC19, TCF21, TMEM255B, MYRF, ZYG11A, AGBL3, CKS2, DNAJC4, RAB1A, RHOU, FBL, F2, C22orf46P, FOXA1, LYSMD1, ALDH4A1, HAGH, GRAMD4, UTY, HDIP1, ZNF473, TRIM33, MICU1,
STRN3, CD83, LRRFIP1, MGAT4B, ATP8A2, MEAK7, UAP1, DHRS11, GFM2, RASSF9, SLC44A3, SSTR1, TMPRSS4, NR1D2, IQCC, HNRNPD, ALG9, PITPNM2, APP, RNF19B, TOP3A, DUSP12, ABCC9, EPS15L1, PERP,
OR6C6, JPH4, IKZF3, ZNF502, TTC32, MTUS1, BRWD3, MLLT11, FBXO10, SRRM3, IMPDH2, CSNK1A1, DDX42, FKRP, TKTL2, RNF6, H2BC18, CCNYL1, ANAPC11, PELI2, WEE1, SLC6A9, FITM1, ENAH, ZXDB,
BRAF, NUDC, WBP2, FRG2C, UBA52, STRA6, A1BG, NUP210, CYB5R3, LSM7, RBP2, SERTAD2, RSRC2, FAM182B, H3C3, S1PR3, HSD11B1L, MRFAP1, C1orf198, TMIE, CCDC15, OR13J1, REV1, IMMT, TAF1,
PCDHB15, CNOT8, CYP2J2, STK38L, GPR171, TTC23, RNMT, XCR1, YARS1, ACSM2B, NIBAN2, MYH15, CEP41, TSPAN33, ADGRD1, PHLPP2, MYCBPAP, IGDCC3, CSRP3, NKX6-1, CD276, PMEPA1, PGBD3, CACNG5, LRRC2,
MYEOV, SPR, A4D104, ZNF189, TMEFF2, CENPO, ZBTB25, ALDH3B2, CHN2, MUC3A, CPNE4, LOC100288966, CREBL2, DLK2, CACHD1, INO80, SOX30, CMBL, DNAJC5B, TIMM22, PRRC2A, LPIN2, CREB3L1, SIX6, ZNF320,
ZNF205, ALKBH3, ASMTL, ARHGAP6, WDR48, FAM78B, EPO, PVRIG, DSTYK, KLF10, GPR15, NDRG2, BET1L, RAI14, NPIPB7, ZKSCAN3, THUMPD2, SLC25A20, NDUFB2, HEATR4, FAM133A, MSI1, RSPH4A, MAP2K5, ARSK,
ST8SIA3, GDA, PCDH1, POLK, PNPLA4, SYCN, ATP12A, DAGLA, UGGT2, ARID5A, PDCL3, PRG2, RASGRF1, RAB10, SPATA2L, OLFML2A, SLC13A1, GJB2, KCNMB3, ENHO, NMBR, CMTM4, STX10, TXN, MIR1915HG,
DIDO1, AVL9, IDI1, ABRAXAS2, LOC100130348, ZFAND5, H7BYR5, L3MBTL3, MYH2, CDK12, ABCC6, ACTL7A, COG1, UPK1B, CSPG5, PHOSPHO1, PGM2, LILRB1, SEPTIN11, KRR1, LDLRAD2, UBXN4, SCN7A, SPIRE1, DUXB,
GGCT, BEND4, PSMB3, EPHB2, YIPF2, KCNE5, CRYBB1, TMC5, ZXDA, METTL25, DPF3, SRPK2, CCIN, IRS1, ADAM10, FCN1, BEND3, RBMS3, OR51E1, CD3E, SLC37A3, DCXR, PSMD12, RNASEH2A, H1-2,
PCYT1B, CTNNA3, ESCO1, SPIC, UGT2B10, OR51B5, TIAL1, SLC10A7, HOPX, TARS1, EDC3, SLC47A1, XKR4, SLC22A3, C17orf58, DHX38, STAM, LARP1B, FECH, PCBP2, ISCA1, FNDC11, PRPF40B, DPEP1, DBR1,
ADAM32, GJB1, MYH8, NCOA7, DOCK1, FAM199X, CEP44, HES7, COQ5, TRMO, TRPM5, JRKL, VPS50, PIK3C2B, SPOCK1, GAK, QNG1, ZNF552, IFI35, COG8, H2AZ2, CYP27A1, HTR3C, GPAT3, PLAA,
ZRANB2, TTC27, IQGAP2, TRIM71, KNOP1, CHAMP1, MALSU1, VAPA, GP1BB, ONECUT1, CLRN2, MED22, CTNNB1, LIPT1, PHYHIP, PGM1, SNAPC4, PTPRE, PAPPA, SNW1, PRTFDC1, MRPS25, LRRC3C, RAD21L1, SLC35B4,
KRT19, ARL6IP5, DACT3, CCAR2, GNB3, CCDC8, OR10G3, DCUN1D3, SH3GLB1, GALT, ZNF345, TCL1A, ZFYVE1, SEC14L1, ZNF212, FAM50A, YA011, SKIL, SNORC, SI, USP3, HCFC2, GLYATL2, INO80D, GPN2,
STRA13, LBP, TBC1D3, ACY3, PRSS54, MOGAT3, ACBD6, ATG2A, SYNGR2, ARHGAP33, HSPBAP1, FLNB, TP53TG3C, RPAIN, SRSF6, G0S2, IGF2, PTBP3, FRMPD4, PARN, DNAJC27, LRP1, WDR5B, DISP1, PRAC1,
VPS4A, DONSON, TAC1, FAM229B, TRIM61, VSIG4, AQP12B, THOC6, FBXO4, IFT57, ISOC2, C5orf46, SF1, CFAP57, GAS2L2, CTSL, ZHX2, TNK1, TIE1, NAP1L2, ZBTB33, DZANK1, ZC3H7B, RANGRF, PPP1R12C,
EPHA4, PHF3, ISCA2, GJA8, INHBE, LARS1, KLHL34, SPAG17, TM9SF4, MMAA, RPL13A, GCC2, MCRS1, ZHX3, CIP2A, TNFRSF1B, CCDC191, POT1, PET117, DNAJC14, UNC13A, KBTBD13, FAAH, DIMT1, FERMT1,
ELMOD3, P2RX7, NPC2, NPIPB3, ADGRF5, SLC39A10, SLC6A5, CXCL10, NFU1, PIK3CG, ZNF800, HESX1, EXTL2, PRKAB1, EPHA8, CGAS, VCL, PIK3R3, TRMT10A, MANBA, NCAM2, C8orf33, ZSWIM5, ASNS, TBC1D21,
MRPL42, ZBED3, ATOSA, ST8SIA2, MATCAP2, EAF1, MYO1B, SLC7A9, GHR, RABEP1, RAB11FIP3, PHLDB2, NFE2, PPP6R1, GNPTG, DHRS7, ZNF480, UBN2, HACE1, FBP2, BCL2L13, VIPAS39, CLCN6, PCYT2, TFCP2,
KCNG1, CCNG1, RBM18, KCNJ12, CIAO3, GNPTAB, SF3A3, CYBRD1, SLC9C2, CDC42SE2, TLR7, SPPL3, PSG1, CNGB3, LRRC8C, GLRA4, DCP1B, LAPTM4B, MS4A6E, CIAPIN1, USP30, VARS2, DDIT4, ZNF627, POLE,
OCSTAMP, RPL13, CCDC121, KLHL27, LNX1, TPD52, CLEC3A, CDK14, PRR35, LATS2, PACSIN1, SHC2, FAM117A, AGR2, ZIC2, BPNT1, AP4M1, RNASEH2C, UBE2L6, IL17RA, PSKH1, SPEF1, SPTLC3, LRRC57, PLA2G12A,
RAN, AGAP2, VPS16, APLF, CCDC40, RASSF8, DMKN, GPR50, RBBP5, APLN, RPL7L1, ADAM22, ATP6V1C1, S100A7A, POU3F1, OR6P1, POTEJ, PAQR6, DOLPP1, CCDC83, ARHGEF38, CLYBL, HRH1, PTGR2, MTBP,
ABHD12B, OR5T3, EIF2B3, ATP9B, TCAF2, ZNF28, ANXA8, PCYOX1L, ZNF519, ANAPC4, PRELP, ELMO3, FURIN, MRGPRD, POLE3, ZNF709P, C1S, ATP2B3, SMDT1, SFR1, FKBP10, MSH4, SAP30L, INTS13, RCC1,
ADCY6, GMNN, ZNF311, IGDCC4, AMZ2, VENTX, NOTUM, MYDGF, RPL10, LSM10, RCAN1, FAM120B, POU2F3, SLC9A5, RIMS4, C12orf43, ORC2, VPS18, CAMKK1, KRT78, PALS2, XAF1, ANGPTL3, BICRA, CCDC148,
ZNF396, C1R, FGF3, FN3K, MIB2, TMEM79, CDH7, RASGRP2, ZFAND2B, LRIT1, ARMC2, MELK, ATP6V0A4, NFE2L2, CD1B, RAB21, SDE2, TMEM212, RHOXF1, BORCS6, IFNK, DDA1, FOLH1, RAB17, AIP,
TMEM150C, GGCX, C9J9V8, MED16, SPOCK2, FHIP1B, SENP1, LBH, BRMS1, RPS3A, CCDC198, CA7, NOAZFP, HDAC4, MFNG, PTEN, PIGB, FOXF1, KCNIP3, NOP10, NR3C2, LINC01599, NEDD4, SULF1, VNN1,
MECR, PLA2G4A, RAET1E, MRPS28, NRP1, KAZALD1, FLRT3, SEMA6B, AAMP, GLMP, CHMP4A, HLA-DMB, SLC39A6, C4orf33, ZC3H15, TPH2, MORN2, GGA1, SOX11, CCDC93, CS, HEMGN, SNX3, MEIOC, XIAP,
RHOJ, PLEKHG3, DPH2, HSD17B11, ZBTB7A, BANF1, EIF1, CHST7, SLC23A2, ARL6IP6, SERTAD4, CFAP91, EGFL7, MT1G, PLEKHA7, LCA5, PTGS1, ANLN, HADH, VCP, ALKBH6, CCT5, CYP19A1, RPL14, EXD3,
TFAP2B, GRAP, DENND6A, AP5S1, SEC16B, GCGR, TWNK, PLEKHH2, GIMAP7, GAN, BAZ1A, MLF1, RFPL3S, APOBEC3F, UBE3B, ZBTB26, FBLN5, MSANTD3-TMEFF1, ARHGEF26, TP73, PANX1, COL9A3, PRKG1, SBDS, CCND2,
H4C8, GFRAL, ZNF683, HEMK2, VWCE, COL4A5, SLC51A, LSS, ZNF595, GNL2, SOX7, GTF2IRD2B, THAP1, RIBC1, LGALS12, HPF1, NOTCH4, UXS1, GMIP, PPP2CB, PRSS23, FAM120AOS, NT5DC1, CARD19, TPI1,
WWOX, VPS37B, GUCD1, HS6ST2, PPCDC, SAXO1, SETX, PDE11A, RARRES2, SDHAF1, NAA35, TSPAN18, NAA60, SWAP70, PSMD13, MARCHF5, KLC2, HINT3, NPR3, FKBP5, RREB1, FAM161B, PNCK, CPT1B, PPFIA1,
DYNC1H1, DIP2C-AS1, CLTA, RACGAP1, FYB2, DPP10, LRRK1, BICDL2, NAP1L5, ETV5, SERPINA9, TUBA1C, TM2D3, ATP9A, FIZ1, PHACTR4, COX17, ATP7B, TYW3, PCDHB4, CA3, ERI2, CCDC17, PRSS1, TECRL,
MTX2, WDR54, GPR149, ACOT13, JADE3, SNAPC5, TAF1D, MCMDC2, P3H4, MMRN1, LHX5, LINC01556, SGIP1, MTHFD1L, WDR89, LMTK3, POLL, U2AF1, KLHL25, AKAP3, RAI1, CLDN11, PCP2, FZD8, ABCB11,
EIF2S2, PIMREG, PSMG1, SELENOT, SAAL1, KLK12, CINP, SARS2, CBY1, CFAP92, JMJD1C, NADK, TNXB, PIPOX, MXD1, CTNND1, INPP5J, NUDT4, RASAL1, SCO1, ACAP3, CYP2E1, KLHL3, HMGN5, ATF2,
FGL1, BLZF1, INA, EIF5B, KPNA1, DAPK1, FAM171B, MEA1, PACS1, DCAF13, MMADHC, ART3, ANKRD60, FRAS1, RTRAF, ZNF624, TMEM82, RCN1, GALP, NUDT16, BMP5, NAB1, MCCC1, SPIN1, PPIL1,
NR1D1, NUB1, KLHL14, IBA57, UBR2, NFKB1, PPID, CMKLR1, GOLGA8A, DUS3L, DENND4C, CFLAR, SNAI3, ZDHHC18, AHCYL2, HHIP, LONP2, CDH18, DIRAS3, HJV, PGS1, NSMCE4A, TRIM55, FAM81B, DYDC2,
ESRRB, GGTLC1, TTC17, NDUFAF3, TRABD, ODAD3, MSANTD2, SPCS2, EIF4E2, PRR5, HDHD3, NREP, FBXW9, MMP19, PIKFYVE, ZC2HC1B, IFT80, IFIT1B, ADAMTS9, PNKP, CCDC152, ARID4B, IMPDH1, FAM117B, RAB4A,
CASP10, FZD6, SMAD5, EFHD1, CLCN2, ITGAE, GPR107, CSTB, TNFAIP3, MMP17, ESRRA, SLC46A2, TMEM107, ZNF775, MOGAT1, ETFDH, PXMP2, RNF220, TMEM50A, URM1, ATF4, VAMP4, EIF2B4, PROK2, ZNF76,
KCTD3, STRIP2, RAE1, BSN, DIRC1, PDE4DIP, GABRB3, ZNF615, TSPAN4, SPA17, HYLS1, CDH5, ADAP2, Q9H388, KM-PA-2, MORC2, CA4, HLA-DQA2, SCML4, C18orf54, MAP6D1, FRAT2, C9IZ59, PLK3, ARMH3,
UQCRB, CHST12, GRXCR2, CREBRF, MAP4, LZTFL1, CFAP97D1, ZNF587B, ARRDC2, TMED9, CARD16, MTMR10, PMS2, GTF2E2, RBBP7, KLHL9, ODF2, TEX11, MOCS3, VTA1, LOC100652824, MLIP, DDX27, SLC26A11, DSG3,
BOLA2, SLC22A2, CRY2, VAV2, KDM4A, GOT1, ACSS1, EIF2S1, SYNGR3, FSTL1, PPP2R2B, FBRSL1, MAGEB17, ANXA10, ARF5, AKAP8L, DLL3, FN1, OSMR, APPL1, PPP5C, TRAPPC13, YAF2, SYCE3, PTK7,
SLC39A5, LRATD2, SLC6A15, GLYCTK, ACVR2A, TRIP10, WNT5A, LRRC66, DUOXA2, UHMK1, VAPB, VPS35, SKAP2, CYP26B1, UBE2H, BPIFC, SHKBP1, WASH4P, FAM167B, SET, IGSF1, CDC25B, CDK17, SEPTIN14, ALG13,
PITPNA, GCDH, PLB1, AMMECR1L, OR10R2, CLEC10A, MINAR2, ZFAND6, GPATCH4, YWHAZ, CELSR2, ANKRA2, ECH1, PDHA1, FTL, ZNF385B, LGALS7, SLCO6A1, DDX24, PDE4B, TMEM14B, TBL3, KLHL13, TOMM22, AIMP1,
GTPBP4, MATCAP1, DOK6, KIF4A, LOC100996378, THAP9, PCBP3, DDX51, CKMT1B, PLAAT3, FGL2, FHL2, ZNF407, I3L0F6, GOLGA8G, NCAPH, CDK13, RFX6, HAUS5, FMO5, ZNF391, ARHGEF12, DCHS2, RAD54L, PSMB11,
MED17, TBC1D10C, FUT2, MEGF8, NACC2, ABHD8, DPH7, OR8D1, ZSCAN4, STEAP1, POLH, RALYL, CSGALNACT1, RIGI, CTU2, FASTKD1, POMK, GH2, BLK, DROSHA, KDM3A, FSD2, ASCC2, STAMBP, BAIAP2,
TSNARE1, NMNAT1, RBM5, FZD2, INO80C, ZNF558, ZNF548, SLPI, GPNMB, TBCEL, SKIC2, ZBTB6, SZT2, CDK15, ARMCX6, RAD17, BRD7, GTSF1L, AKAP7, SPG21, MTMR8, ACTL8, CLDN3, VCX, FAF2,
MTERF2, MAEA, SLC27A6, PCDH11X, GPR19, TNFAIP8, PLIN4, PRRX1, HBM, DUOX1, ENOPH1, TTL, INPP5A, ANKRD29, THSD1, TCEA3, RSPH14, VEGFC, LPCAT3, TRIM37, BLNK, HERC5, ELAPOR2, MRPL10, RBPJL,
ZNHIT3, HMG20A, CFDP1, MPEG1, Q9HAZ8, C9orf40, PRKAR1A, DCPH1, MIA3, NOP14, APBA2, SIL1, MFSD8, TFPT, ADAM7, SLC67A1, PGF, SVOP, FZD3, LINC02872, GSTO2, MAPK3, HGS, MACF1, PROSER1,
PCSK1, CISD1, NRL, UTP14C, XKRX, H4C16, SPATA13, APOA2, ZFHX2, TMEM232, RHOT2, CALM2, NATD1, UBLCP1, TUBG1, RBM47, HBG2, EML1, ZNF860, RANGAP1, ANKRD39, GC, CLU, TSNAXIP1, LRRC56,
PEX11G, FSD1L, ZNRF3, LRRC37B, SEPHS1, CYB5R2, BOD1L1, GPC5, CACNB2, CALM3, SENP7, CYC1, EFR3B, JOSD1, PCDH8, H3-5, XRCC6, AGO2, EFHC1, NOXO1, PILRA, DEDD2, CLCN7, SLC51B, H1-4,
IL6ST, ASCC3, ARID3A, CD6, RRP7A, PPP2R3C, STRN, CREB3, DHX57, FASTKD2, RAP1GAP, TRPM4, CHMP1A, MT1M, FCGR3B, SF3B3, PRPH2, ABCG8, MINDY3, TPGS2, H4C5, RABAC1, TTC14, GPR18, SNRPG,
XPOT, PARD3B, PSMA3, PSMD2, TRIM26, TMF1, FAM227A, SIKE1, ITIH2, SH3BGRL2, VPS53, EEIG2, PLPP3, NMNAT2, GIPC1, KCNC3, DTNA, S1PR5, SNX27, ERGIC1, ARPC2, MMS19, TNFSF10, VSNL1, CDC20B,
THAP11, SERPINI1, NPL, ADAMTS6, ISG20L2, SIGLEC8, OSR1, RNF144B, SOWAHC, RPTN, MRPL51, MRPL40, LRRC75B, HNRNPM, CDH1, HAPSTR1, SHTN1, MED19, LAMB4, MCF2L2, ACTL9, MS4A7, C2, AP5M1, CD99L2
